Organism: Rattus norvegicus
Source: Rat Genome Database disease ontology annotations
Evidence codes: ISO sequence orthology; ISS sequence or structural similarity

Genes annotated directly (2):
- Col5a1 (collagen type V alpha 1 chain): ISO from ClinVar PMID:25326637
- Hsd17b3: ISO from OMIM; ISO from CTD PMID:25526675; ISS from MouseDO

Further genes annotated to more specific terms (3):
- Brat1 (BRCA1-associated ATM activator 1)
- Glb1 (galactosidase, beta 1)
- Hsd17b4

Disease: 17-beta hydroxysteroid dehydrogenase 3 deficiency
A pseudohermaphroditism characterized by undermasculinization in males including hypoplastic-to-normal internal genitalia with female external genitalia and the absence of a prostate, impaired testicular synthesis of testosterone resulting in insufficient formation of dihydrotestosterone during fetal development and resulting in pseudohermaphroditism in males that has material basis in homozygous or compound heterozygous mutation of the HSD17B3 gene on chromosome 9q22.
Identifier: DOID:0112248
Synonyms: 17-alpha ketosteroid reductase deficiency of testis; 17-beta-hydroxysteroid dehydrogenase deficiency; 17-Beta Hydroxysteroid Dehydrogenase III Deficiency; 17-Hydroxysteroid Dehydrogenase Deficiency; 17-ketoreductase deficiency; 17-ketosteroidreductase deficiency
Parent terms: is a autosomal recessive disease; is a gynecomastia; is a steroid inherited metabolic disorder; is a pseudohermaphroditism; is a 46, XY Disorders of Sex Development
Child terms with annotated genes: D-bifunctional protein deficiency (3)
